Set: positive regulation of secretion by cell (GO:1903532)
Species: Caenorhabditis elegans
Database: WormEnrichr library GO Biological Process 2018
Set type: genes annotated to a Gene Ontology biological process

Genes (9):
aex-4, aex-6, emb-9, gcy-9, ida-1, inpp-1, slo-2, unc-18, unc-26
